# Mycn (Mycn proto-oncogene, bHLH transcription factor) (part 1 of 2)

Organism: Mus musculus
Source: TFLink, small- and large-scale evidence

Targets (6196):
1110004F10Rik, 1600014C23Rik, 1700064H15Rik, 1700102P08Rik, 1810010H24Rik, 2010109A12Rik, 2310057M21Rik, 2310061I04Rik, 2410002F23Rik, 2610021A01Rik, 2610318N02Rik, 2700049A03Rik, 4921504E06Rik, 4930408O17Rik, 4930447C04Rik, 4930503L19Rik, 4930507D05Rik, 4930519P11Rik, 4930524J08Rik, 4930550C14Rik, 4931422A03Rik, 4933406P04Rik, 4933408J17Rik, 4933424G06Rik, 4933427D14Rik,
4933430I17Rik, 5730522E02Rik, 6430548M08Rik, 6820408C15Rik, 9030612E09Rik, 9430015G10Rik, 9530068E07Rik, A030005K14Rik, A730061H03Rik, A730071L15Rik, A930002H24Rik, A930033H14Rik, AA474408, Aacs, Aagab, Aak1, Aars1, Aarsd1, Aasdh, Aasdhppt, Aatf, Aatk, Abat, Abca17, Abca2,
Abca3, Abca5, Abcb10, Abcb4, Abcb6, Abcb7, Abcc1, Abcc10, Abcc4, Abcc5, Abcd3, Abce1, Abcf1, Abcf2, Abcg2, Abhd10, Abhd11, Abhd13, Abhd14a, Abhd14b, Abhd15, Abhd16a, Abhd17b, Abhd18, Abhd2,
Abi2, Abitram, Abl2, Ablim2, Abr, Abraxas2, Abtb1, Abtb3, Acaa2, Acaca, Acacb, Acad10, Acad12, Acad9, Acadl, Acadm, Acadsb, Acap3, Acat2, Acbd3, Acbd4, Acbd5, Acer2, Acer3, Ache,
Acot1, Acot13, Acot7, Acot8, Acp5, Acrbp, Acss1, Actb, Actg1, Actl6a, Actl6b, Actn1, Actn4, Actr1b, Actr3, Actr3b, Acvr1, Acvr2a, Acvr2b, Adam10, Adam11, Adam12, Adam15, Adam17, Adam19,
Adam22, Adam9, Adamts14, Adamts20, Adamts8, Adamts9, Adamtsl3, Adamtsl5, Adap1, Adar, Adat1, Adat3, Adck2, Adck5, Adcyap1r1, Adgrg6, Adgrv1, Adh5, Adhfe1, Adipor1, Adipor2, Adnp, Ado, Adpgk, Adprh,
Adprm, Adprs, Adra1b, Adrb1, Adrm1, Adsl, Adss2, Aebp1, Aebp2, Aen, Afdn, Aff1, Afg2a, Afg3l1, Afg3l2, Agap1, Agap3, Agbl3, Agbl5, Agfg1, Agfg2, Agk, Ago1, Ago2, Ago3,
Agpat1, Agpat2, Agpat3, Agpat5, Ahctf1, Ahcyl1, Ahcyl2, Ahdc1, Ahi1, Ahrr, Ahsa1, AI854703, Aida, Aif1l, Aimp1, Aip, Airim, Ajm1, Ak4, Ak6, Akain1, Akap1, Akap11, Akap12, Akap7,
Akap8, Akap8l, Akip1, Akr7a5, Akt1, Akt1s1, Akt2, Akt3, Aktip, Alad, Alas1, Alcam, Aldh18a1, Aldh6a1, Aldh7a1, Aldh9a1, Alg1, Alg10, Alg11, Alg2, Alg3, Alg5, Alg6, Alg8, Alkbh1,
Alkbh2, Alkbh3, Alkbh5, Alkbh7, Alms1, Alpl, Als2, Alyref, Alyref2, Amd1, Amdhd1, Amdhd2, Amer2, Amfr, Amhr2, Amotl2, Ampd2, Amph, Amt, Amz1, Amz2, Anapc1, Anapc10, Anapc11, Anapc13,
Anapc15, Anapc16, Anapc2, Anapc4, Anapc5, Anapc7, Angel1, Angel2, Ank, Ank2, Ankef1, Ankhd1, Ankib1, Ankle1, Ankle2, Ankra2, Ankrd10, Ankrd12, Ankrd13a, Ankrd16, Ankrd17, Ankrd24, Ankrd28, Ankrd29, Ankrd37,
Ankrd40, Ankrd42, Ankrd44, Ankrd46, Ankrd50, Ankrd52, Ankrd6, Ankrd9, Anks1, Anks1b, Anks3, Ankzf1, Anln, Ano10, Ano6, Ano8, Anp32a, Anp32b, Anp32e, Antxr2, Ap1g1, Ap1g2, Ap1m1, Ap1s2, Ap2b1,
Ap2m1, Ap2s1, Ap3m1, Ap4b1, Ap4m1, Ap5m1, Ap5s1, Ap5z1, Apaf1, Apba1, Apba2, Apbb2, Apbb3, Apc, Apc2, Apcdd1, Apex1, Apex2, Apoh, App, Appbp2, Appl1, Appl2, Aprt, Aqp11,
Aqr, Arc, Arf1, Arf3, Arf4, Arf6, Arfgap2, Arfgef2, Arfgef3, Arfrp1, Arglu1, Arhgap1, Arhgap11a, Arhgap12, Arhgap21, Arhgap26, Arhgap31, Arhgap35, Arhgap39, Arhgap4, Arhgdia, Arhgdig, Arhgef1, Arhgef10l, Arhgef11,
Arhgef12, Arhgef2, Arhgef26, Arhgef40, Arhgef7, Arid1a, Arid1b, Arid2, Arid3a, Arid4a, Arid5a, Arih1, Ark2c, Ark2n, Arl14ep, Arl16, Arl2bp, Arl4a, Arl4c, Arl4d, Arl5a, Arl6, Arl6ip1, Arl6ip4, Arl6ip6,
Arl8a, Arl8b, Armc2, Armc5, Armc6, Armc8, Arnt, Arpc4, Arpc5, Arpc5l, Arpp19, Arpp21, Arrb1, Arrb2, Arrdc3, Arrdc4, Arsg, Arvcf, Asah1, Asap1, Asb1, Asb6, Asb7, Ascc1, Ascc3,
Ascl4, Ash1l, Ash2l, Asic1, Asl, Asns, Asph, Asphd1, Aspscr1, Asrgl1, Ass1, Aste1, Asxl1, Asxl2, Atad1, Atad2, Atad2b, Atad3a, Ate1, Atf1, Atf3, Atf4, Atf5, Atf6, Atf7,
Atf7ip, Atg10, Atg101, Atg12, Atg13, Atg14, Atg16l2, Atg4b, Atg4c, Atg5, Atg9a, Atg9b, Atic, Atl1, Atl3, Atm, Atmin, Atn1, Atosa, Atp10a, Atp13a3, Atp1a1, Atp1a3, Atp1b2, Atp23,
Atp2a2, Atp2b1, Atp5f1a, Atp5f1b, Atp5f1c, Atp5f1d, Atp5if1, Atp5mc1, Atp5mc2, Atp5mc3, Atp5mf, Atp5mg, Atp5mj, Atp5mk, Atp5pb, Atp5pf, Atp6v0b, Atp6v0c, Atp6v0e, Atp6v1a, Atp6v1b2, Atp6v1c1, Atp6v1d, Atp6v1f, Atp6v1g2,
Atp7a, Atp7b, Atp8a1, Atp8b2, Atp9a, Atp9b, Atpaf1, Atpaf2, Atpsckmt, Atraid, Atrip, Atrnl1, Atxn10, Atxn2, Atxn2l, Atxn3, Atxn7l1, Atxn7l2, Atxn7l3, Atxn7l3b, AU041133, Aurka, Aurkb, Auts2, Avpi1,
Axdnd1, Axin1, AY074887, Azi2, Azin1, Azin2, B3galnt1, B3galnt2, B3galt1, B3gat1, B3glct, B3gnt7, B4galnt1, B4galnt4, B4galt1, B4galt2, B4galt5, B4galt6, B4gat1, B930094E09Rik, Babam2, Bacc1, Bag1, Bag2, Bag4,
Bag5, Bag6, Bahcc1, Baiap2, Banf1, Banp, Bap1, Barhl2, Basp1, Batf2, Batf3, Bax, Baz1a, Baz1b, Baz2a, Baz2b, Bbc3, Bbof1, Bbs10, Bbs12, Bbs5, Bbs7, Bbx, BC024978, BC025920,
BC049762, Bcam, Bcan, Bcap29, Bcar3, Bcas2, Bcat2, Bccip, Bckdha, Bckdhb, Bcl2, Bcl2l1, Bcl2l11, Bcl6b, Bcl7a, Bcl7b, Bcl7c, Bclaf3, Bcorl1, Bcr, Bcs1l, Bend3, Bend6, Bet1l, Bhlhe40,
Bhlhe41, Bicc1, Bicd1, Bicdl1, Bin1, Birc2, Birc5, Birc6, Bivm, Blcap, Blm, Blmh, Bloc1s3, Bloc1s5, Bloc1s6, Bltp3a, Blvra, Bmal2, Bmf, Bmi1, Bmp2k, Bmp7, Bmp8a, Bmpr1a, Bmpr1b,
Bmpr2, Bms1, Bnip1, Bnip3, Bod1, Bod1l, Bok, Bola2, Bola3, Boll, Bop1, Bora, Borcs5, Bptf, Braf, Brap, Brat1, Brca2, Brd2, Brd3, Brd4, Brd7, Brd8, Brd9, Brf1,
Bri3bp, Brinp2, Brix1, Brk1, Brme1, Brms1l, Brox, Brpf1, Brpf3, Brwd1, Bscl2, Bsg, Bsn, Btaf1, Btbd1, Btbd10, Btbd19, Btbd2, Btbd7, Btbd8, Btbd9, Btf3, Btf3l4, Btg1, Btg2,
Btg3, Bud31, Bzw1, C1galt1, C1qbp, C1ql4, C2cd2l, C2cd5, C730034F03Rik, C8g, Ca2, Ca7, Cabin1, Cables1, Cabyr, Cacna1b, Cacna1c, Cacna1d, Cacna1h, Cacna2d3, Cacnb1, Cacnb2, Cacnb3, Cacng2, Cacng3,
Cacng4, Cactin, Cacybp, Cad, Cadm1, Cadm4, Cage1, Calb2, Calm1, Calm2, Calm3, Calu, Camk1d, Camk2b, Camk2d, Camk2g, Camk2n2, Camkk2, Camkv, Caml, Camsap1, Camta1, Cand1, Cant1, Canx,
Capn10, Capn15, Capn2, Capn3, Capns1, Caprin1, Caprin2, Capza1, Capza2, Capzb, Carhsp1, Carinh, Carm1, Carmil1, Carmil3, Cars1, Casp2, Casp3, Casp6, Casp7, Casp8ap2, Casp9, Castor1, Casz1, Catsper2,
Catsperg1, Cav2, Cbarp, Cbfa2t2, Cbl, Cbll1, Cbln1, Cbr3, Cbr4, Cbs, Cbx2, Cbx5, Cbx6, Cc2d1a, Cc2d1b, Ccar1, Ccdc106, Ccdc107, Ccdc112, Ccdc117, Ccdc122, Ccdc124, Ccdc126, Ccdc127, Ccdc134,
Ccdc137, Ccdc14, Ccdc146, Ccdc148, Ccdc15, Ccdc157, Ccdc163, Ccdc171, Ccdc18, Ccdc184, Ccdc191, Ccdc34, Ccdc38, Ccdc43, Ccdc47, Ccdc50, Ccdc57, Ccdc59, Ccdc6, Ccdc61, Ccdc62, Ccdc66, Ccdc73, Ccdc74a, Ccdc86,
Ccdc88a, Ccdc88c, Ccdc9, Ccdc92, Ccdc92b, Ccin, Ccn1, Ccna2, Ccnb1, Ccnb2, Ccnd2, Ccnd3, Ccne1, Ccne2, Ccnf, Ccng1, Ccng2, Ccnh, Ccni, Ccnjl, Ccnk, Ccnl1, Ccnl2, Ccno, Ccnq,
Ccnt2, Ccny, Ccpg1, Ccser1, Ccser2, Cct3, Cct4, Cct5, Cct7, Cct8, Cd164, Cd276, Cd2ap, Cd320, Cd47, Cd63, Cdan1, Cdc14a, Cdc16, Cdc20, Cdc25a, Cdc25b, Cdc27, Cdc37l1, Cdc40,
Cdc42, Cdc42bpa, Cdc42bpb, Cdc42ep1, Cdc42se1, Cdc42se2, Cdc73, Cdca2, Cdca4, Cdca7, Cdca7l, Cdca8, Cdh2, Cdip1, Cdipt, Cdiptos, Cdk1, Cdk11b, Cdk12, Cdk13, Cdk16, Cdk17, Cdk19, Cdk4, Cdk5r1,
Cdk5rap1, Cdk5rap2, Cdk5rap3, Cdk6, Cdk7, Cdk8, Cdk9, Cdkl3, Cdkn1b, Cdkn2a, Cdkn2aip, Cdkn3, Cdnf, Cdon, Cdpf1, Cdr2, Cdr2l, Cds1, Cds2, Cdt1, Cdv3, Cdyl, Cdyl2, Cebpa, Cebpb,
Cebpd, Cebpz, Cebpzos, Cecr2, Celf1, Celf5, Celf6, Celsr2, Cemip, Cenpb, Cenpf, Cenpl, Cenpm, Cenpp, Cenps, Cenpt, Cenpu, Cenpv, Cenpw, Cenpx, Cep104, Cep120, Cep126, Cep131, Cep135,
Cep152, Cep192, Cep250, Cep290, Cep295, Cep41, Cep44, Cep57, Cep63, Cep68, Cep70, Cep78, Cep83, Cep85, Cep95, Cept1, Cers1, Cers5, Cers6, Cetn3, Cetn4, Cfap119, Cfap184, Cfap20, Cfap251,
Cfap298, Cfap52, Cfap57, Cfap97, Cfdp1, Cfl2, Cgn, Chac1, Chadl, Champ1, Chchd1, Chchd2l2, Chchd3, Chchd6, Chchd7, Chd1, Chd1l, Chd2, Chd4, Chd7, Chd8, Chd9, Chek1, Chek2, Cherp,
Chfr, Chkb, Chmp1a, Chmp1b2, Chmp2a, Chmp3, Chmp4b, Chmp5, Chmp6, Chordc1, Chp1, Chpf, Chpf2, Chrac1, Chrna7, Chrnb2, Chst10, Chst12, Chst14, Chst8, Chsy1, Chsy3, Chtf8, Chtop, Chuk,
Ciao2b, Ciao3, Ciapin1, Ciart, Cib1, Cic, Cilk1, Cinp, Cip2a, Cipc, Cirbp, Cirsr, Cisd1, Cisd2, Cisd3, Cited2, Ciz1, Ckap2, Ckap4, Ckap5, Ckb, Cks1b, Cks2, Clasp1, Clasp2,
Clasrp, Clcc1, Clcn2, Clcn3, Clcn6, Cldn12, Clec2l, Clhc1, Clic4, Clint1, Clk3, Clk4, Cln3, Cln5, Cln6, Cln8, Clns1a, Clock, Clpb, Clpp, Clptm1, Clptm1l, Cltb, Cltc, Cluh,
Clybl, Cmas, Cmc1, Cmip, Cmklr1, Cmpk1, Cmss1, Cmtr1, Cmtr2, Cnbp, Cndp2, Cnih3, Cnih4, Cnksr2, Cnksr3, Cnn3, Cnnm1, Cnnm2, Cnnm3, Cnnm4, Cnot1, Cnot11, Cnot12, Cnot4, Cnot6,
Cnot6l, Cnot7, Cnot8, Cnp, Cnppd1, Cnpy1, Cnpy2, Cnpy3, Cnr1, Cnrip1, Cnst, Cntrl, Cntrob, Coa4, Coa5, Coa8, Cobl, Cobll1, Cog4, Cog5, Cog8, Coil, Col25a1, Col27a1, Col5a1,
Col6a2, Commd1, Commd1b, Commd5, Commd7, Commd9, Comt, Comtd1, Cop1, Copb1, Copb2, Copg2, Cops7a, Cops7b, Cops8, Cops9, Coq2, Coq3, Coq5, Coq9, Coro1c, Coro2a, Cotl1, Cox10, Cox15,
Cox16, Cox18, Cox20, Cox5a, Cox6c, Cox8a, Coxfa4, Cpd, Cpe, Cpeb2, Cpeb3, Cped1, Cplane1, Cpm, Cpne2, Cpne5, Cpne8, Cpsf1, Cpsf2, Cpsf3, Cpsf4l, Cpsf6, Cptp, Cpz, Cracd,
Cracdl, Cracr2a, Cramp1, Crat, Crbn, Crcp, Creb1, Crebl2, Crebrf, Crebzf, Crem, Crk, Crlf3, Crls1, Crtc1, Crtc2, Cry1, Cry2, Crybg2, Cryl1, Cryz, Cryzl1, Cryzl2, Csde1, Csk,
Csnk1d, Csnk1e, Csnk2a1, Cspg5, Cspp1, Csrnp2, Csrp1, Csrp2, Cstf3, Ctbp1, Ctbp2, Ctbs, Ctc1, Ctcf, Ctdnep1, Ctdp1, Ctdspl, Ctdspl2, Ctnna1, Ctnna2, Ctnna3, Ctnnb1, Ctnnbip1, Ctnnd1, Ctnnd2,
Ctps1, Ctsa, Ctsd, Cttnbp2, Ctu2, Ctxn1, Cuedc1, Cul3, Cul4a, Cul4b, Cul5, Cul7, Cul9, Cuta, Cutc, Cux1, Cux2, Cwc22, Cwf19l2, Cxxc4, Cxxc5, Cyb561d1, Cyb5r2, Cyc1, Cycs,
Cyhr1, Cyp2u1, Cyp51, Cyren, Cyria, Cys1, Cystm1, Cyth1, Cyth2, Cyth3, Czib, D16Ertd472e, D1Pas1, D3Ertd751e, D430019H16Rik, D5Ertd579e, D630045J12Rik, D8Ertd738e, D930048N14Rik, Daam1, Daam2, Dab1, Dagla, Dap3, Dapk3,
Dars1, Dars2, Daxx, Dazap1, Dbf4, Dbil5, Dbndd2, Dbnl, Dbp, Dbr1, Dcaf1, Dcaf10, Dcaf11, Dcaf13, Dcaf17, Dcaf6, Dcaf8, Dcakd, Dck, Dclk2, Dclre1a, Dclre1b, Dcp1a, Dcp1b, Dcp2,
Dcph1, Dcps, Dctd, Dctpp1, Dcun1d3, Dcun1d4, Dcun1d5, Ddah1, Ddah2, Ddb1, Ddhd2, Ddi2, Ddias, Ddit3, Ddit4, Ddn, Ddost, Ddrgk1, Ddx10, Ddx11, Ddx17, Ddx18, Ddx19a, Ddx20, Ddx21,
Ddx23, Ddx24, Ddx25, Ddx27, Ddx31, Ddx39a, Ddx39b, Ddx3x, Ddx42, Ddx47, Ddx50, Ddx51, Ddx54, Ddx55, Ddx56, Ddx6, Deaf1, Dedd, Def8, Degs1, Dek, Dele1, Dennd1b, Dennd2a, Dennd2b,
Dennd2c, Dennd3, Dennd4b, Dennd5a, Denr, Deptor, Derl1, Derl3, Derpc, Desi1, Det1, Dexi, Dffb, Dgat1, Dgat2, Dgcr8, Dgkd, Dgke, Dgki, Dgkq, Dgkz, Dguok, Dhdds, Dhdh, Dhodh,
Dhps, Dhrs1, Dhrs11, Dhrs13, Dhrs7, Dhrs7b, Dhx15, Dhx16, Dhx30, Dhx33, Dhx35, Dhx36, Dhx37, Dhx40, Dhx8, Dhx9, Diablo, Diaph1, Diaph3, Dido1, Dimt1, Dip2b, Dipk1a, Dipk1b, Dipk2a,
Dis3, Dis3l2, Disp1, Disp2, Disp3, Dixdc1, Dkc1, Dlg1, Dlgap3, Dlgap4, Dlk1, Dll1, Dll4, Dlx1, Dlx2, Dlx4, Dmac2, Dmac2l, Dmxl1, Dmxl2, Dna2, Dnaaf10, Dnaja1, Dnaja2, Dnajb11,
Dnajb14, Dnajb4, Dnajb5, Dnajb9, Dnajc1, Dnajc11, Dnajc14, Dnajc16, Dnajc19, Dnajc2, Dnajc27, Dnajc3, Dnajc5, Dnal4, Dnlz, Dnm1, Dnm3, Dnmt1, Dnmt3a, Dnmt3b, Dnpep, Dnttip1, Dock10, Dock4, Dock7,
Dohh, Dolk, Dolpp1, Dop1a, Dop1b, Dpagt1, Dpf1, Dph1, Dph3, Dph5, Dph6, Dph7, Dpm1, Dpp3, Dpp8, Dpy19l1, Dpy19l4, Dpy30, Dpysl2, Dpysl3, Dpysl4, Dpysl5, Dr1, Dram1, Dram2,
Draxin, Drc10, Drc3, Drd1, Drg1, Drg2, Drosha, Dscc1, Dsel, Dsn1, Dst, Dstn, Dstyk, Dtd2, Dtl, Dtwd1, Dtwd2, Dtx1, Dtx2, Dtymk, Dus1l, Dus2, Dus4l, Dusp1, Dusp11,
Dusp12, Dusp15, Dusp16, Dusp18, Dusp2, Dusp3, Dusp4, Dusp7, Dut, Dvl1, Dvl2, Dvl3, Dxo, Dym, Dync1i2, Dync1li1, Dync2i1, Dynll1, Dynll2, Dyrk1a, Dyrk1b, Dyrk2, Dyrk3, Dzip3, E130114P18Rik,
E2f1, E2f2, E2f3, E2f4, E2f5, E2f6, E2f7, E4f1, Eaf1, Ears2, Ebag9, Ebf1, Ebf4, Ebna1bp2, Ebp, Ebpl, Ecd, Ece1, Ece2, Echdc1, Echs1, Eci1, Ecpas, Ecsit, Ect2,
Edar, Edc3, Edf1, Edrf1, Eea1, Eed, Eef1a1, Eef1akmt2, Eef1akmt3, Eef1akmt4, Eef1b2, Eef2k, Eef2kmt, Eefsec, Eeig1, Eeig2, Eepd1, Efcab14, Efcab9, Efcc1, Efna3, Efnb2, Efr3a, Egfl7, Egln2,
Egr1, Egr2, Egr3, Egr4, Ehd1, Ehd2, Ehd3, Ehd4, Ehmt1, Eid1, Eid2, Eif1, Eif1a, Eif1ad, Eif1ax, Eif1b, Eif2a, Eif2ak1, Eif2ak2, Eif2b1, Eif2b3, Eif2b4, Eif2d, Eif2s2, Eif2s3x,
Eif3a, Eif3b, Eif3d, Eif3e, Eif3g, Eif3h, Eif3i, Eif3l, Eif3m, Eif4a1, Eif4a2, Eif4a3, Eif4b, Eif4e, Eif4e2, Eif4e3, Eif4ebp1, Eif4enif1, Eif4g1, Eif4g2, Eif4h, Eif5, Eif5a, Eif5a2, Eif5b,
Elac1, Elac2, Elapor1, Elapor2, Elavl2, Elf1, Elf2, Elk4, Eloa, Elovl2, Elovl4, Elovl5, Elp1, Elp2, Elp5, Elp6, Emc1, Emc10, Emc3, Emc4, Emc7, Emg1, Eml1, En2, Enah,
Enc1, Endov, Engase, Eno1, Enoph1, Enox1, Enpp1, Enpp4, Entpd5, Entpd6, Entr1, Entrep3, Eny2, Ep400, Epas1, Epb41, Epb41l1, Epb41l3, Epb41l4a, Epb41l4b, Epb41l5, Epc1, Ephb3, Ephb4, Ephb6,
Epm2aip1, Epn1, Epop, Eprs1, Eps15, Eps15l1, Erbb4, Erc1, Erc2, Ercc5, Ercc6, Ercc6l2, Ercc8, Ergic1, Erh, Eri1, Eri3, Erich2, Erlin1, Erlin2, Ero1a, Ero1b, Erp29, Erp44, Errfi1,
Esco1, Esf1, Espl1, Esrp2, Esrrb, Esyt2, Etaa1, Etf1, Etl4, Etnk1, Ets1, Ets2, Etv3, Etv5, Etv6, Eva1c, Evc2, Evi5, Evi5l, Ewsr1, Exd1, Exd2, Exoc2, Exoc5, Exoc6b,
Exoc8, Exog, Exosc1, Exosc4, Exosc5, Exosc7, Exosc8, Ext2, Extl2, Extl3, Eya1, Ezh2, Ezr, Faap100, Fabp5, Fads2, Faf1, Faf2, Fahd1, Fam107b, Fam114a1, Fam117b, Fam120a, Fam124a, Fam131a,
Fam131c, Fam133b, Fam13b, Fam13c, Fam149b, Fam162a, Fam168b, Fam169a, Fam171a1, Fam171a2, Fam171b, Fam174c, Fam178b, Fam181b, Fam184a, Fam193a, Fam20c, Fam216a, Fam217b, Fam219b, Fam221a, Fam222a, Fam222b, Fam227b, Fam229b,
Fam234b, Fam32a, Fam3c, Fam50a, Fam53a, Fam53b, Fam53c, Fam72a, Fam76a, Fam76b, Fam78a, Fam81a, Fam91a1, Fam98a, Fam98c, Fancc, Fancd2, Fance, Fancf, Fancl, Far1, Farp1, Farp2, Farsa, Fasn,
Fastk, Fastkd2, Fastkd3, Fat1, Fat4, Fau, Fbh1, Fbl, Fbln1, Fbrsl1, Fbxl12, Fbxl18, Fbxl19, Fbxl3, Fbxl4, Fbxl5, Fbxl7, Fbxl9, Fbxo10, Fbxo11, Fbxo2, Fbxo22, Fbxo24, Fbxo27, Fbxo30,
Fbxo33, Fbxo34, Fbxo36, Fbxo42, Fbxo44, Fbxo45, Fbxo46, Fbxo48, Fbxo5, Fbxo6, Fbxo7, Fbxo8, Fbxo9, Fbxw2, Fbxw5, Fbxw8, Fbxw9, Fchsd2, Fdx1, Fdx2, Fdxacb1, Fem1b, Fen1, Fermt2, Ferry3,
Fgd6, Fgf15, Fgf20, Fgf5, Fgf9, Fgfr1, Fgfr1op2, Fgfr2, Fgfr3, Fhip2a, Fhip2b, Fhl1, Fhl3, Fhod3, Fibcd1, Ficd, Fip1l1, Fitm2, Fiz1, Fkbp10, Fkbp1a, Fkbp2, Fkbp3, Fkbp4, Fkbp5,
Fkbp6, Fkbp9, Flcn, Flna, Flot1, Flrt2, Flt3l, Flvcr1, Flywch1, Fmn2, Fmnl2, Fmnl3, Fn1, Fnbp1, Fnbp4, Fndc1, Fndc3b, Fndc4, Fnip2, Focad, Fos, Fosl2, Foxa3, Foxh1, Foxj2,
Foxj3, Foxk1, Foxk2, Foxm1, Foxn2, Foxn3, Foxo1, Foxo3, Foxo6, Foxp1, Foxp4, Foxred1, Foxred2, Fpgs, Fra10ac1, Fras1, Frat2, Frg2f1, Frmd4a, Frmd6, Frmpd1, Frs3, Fscn1, Fstl3, Ftl1,
Ftsj3, Fubp1, Fuca1, Fus, Fut8, Fut9, Fxn, Fxr1, Fxr2, Fyn, Fyttd1, Fzd10, Fzd3, Fzd7, Fzd9, Fzr1, G2e3, G3bp1, G3bp2, G6pc3, Gaa, Gab1, Gab2, Gabpb1, Gabpb2,
Gadd45a, Gadd45g, Gak, Galk1, Galnt1, Galnt10, Galnt11, Galnt16, Galnt17, Galnt18, Galnt2, Galnt9, Galr2, Galr3, Gamt, Ganab, Ganc, Gapdh, Gapvd1, Gar1, Garem1, Garem2, Garin5a, Garre1, Gars1,
Gart, Gas2, Gas7, Gata2, Gatad2a, Gatb, Gatd1, Gatd3a, Gatm, Gcat, Gcgr, Gclc, Gclm, Gcn1, Gdap2, Gdf1, Gdf9, Gdi2, Gdpd1, Gdpgp1, Gemin4, Gemin7, Gen1, Get4, Gfer,
Gfm2, Gfpt1, Gfpt2, Gfra4, Gga2, Gga3, Ggact, Ggct, Ggnbp1, Ggnbp2, Ggt7, Ghitm, Gid4, Gigyf2, Gimap9, Gin1, Ginm1, Gins1, Gins4, Gja4, Gk5, Gkap1, Glb1, Glb1l, Glcci1,
Glce, Gldc, Glg1, Gli2, Glmn, Glod4, Glrb, Glrx3, Glrx5, Gls, Glt1d1, Gltp, Glud1, Glul, Glyr1, Gm10306, Gm10382, Gm10762, Gm10840, Gm10941, Gm11175, Gm13889, Gm19426, Gm20390, Gm20422,
Gm20431, Gm20695, Gm20696, Gm20715, Gm21411, Gm21974, Gm21981, Gm21985, Gm21992, Gm26620, Gm26938, Gm28042, Gm28043, Gm28047, Gm28778, Gm29394, Gm29609, Gm3625, Gm3667, Gm37988, Gm42791, Gm42878, Gm43552, Gm43720, Gm49486,
Gm5089, Gm5113, Gm527, Gm5447, Gm5468, Gm5475, Gm7008, Gm9903, Gm9955, Gm9958, Gmcl1, Gmeb2, Gmfb, Gmppb, Gna11, Gnai1, Gnas, Gnaz, Gnb1, Gnb1l, Gne, Gng10, Gng12, Gng5, Gnl1,
Gnl2, Gnl3, Gnl3l, Gnpat, Gnpda1, Gnpnat1, Gnptab, Golga1, Golga4, Golga5, Golim4, Golm2, Golph3, Golt1b, Gopc, Gorasp1, Gorasp2, Gosr1, Gosr2, Got2, Gpaa1, Gpalpp1, Gpam, Gpatch2, Gpatch4,
Gpatch8, Gpbp1, Gpbp1l1, Gpc1, Gpc2, Gpc6, Gpd1l, Gpd2, Gphn, Gphr, Gpm6b, Gpn2, Gpn3, Gpr107, Gpr176, Gpr19, Gpr27, Gps1, Gpsm1, Gpsm2, Gpt2, Gpx1, Gpx4, Gramd1a, Gramd2b,
Gramd4, Grb14, Grb2, Grcc10, Grhl1, Gria2, Grik3, Grik4, Grin1, Grin3a, Grina, Grk4, Grk5, Grm2, Grm8, Grpel2, Grsf1, Grtp1, Grwd1, Gsdme, Gse1, Gsg1l, Gsk3a, Gsk3b, Gsn,
Gspt1, Gstcd, Gsto1, Gstt2, Gsx1, Gtf2a1, Gtf2a2, Gtf2e2, Gtf2f2, Gtf2h1, Gtf2h3, Gtf2h5, Gtf2i, Gtf2ird2, Gtf3a, Gtf3c2, Gtf3c3, Gtf3c4, Gtf3c5, Gtf3c6, Gtpbp1, Gtpbp10, Gtpbp2, Gtpbp4, Gtpbp6,
Gucd1, Guf1, Guk1, Gxylt1, Gys1, H1f2, H1f4, H2ax, H2az1, H2az2, H2bc3, H3c2, H4c1, Hacd1, Hacl2, Hagh, Hap1, Harbi1, Haspin, Hat1, Haus1, Haus2, Haus4, Haus8, Hax1,
Hbegf, Hbp1, Hbs1l, Hccs, Hcfc1, Hcfc2, Hcn3, Hcn4, Hcrtr1, Hdac11, Hdac2, Hdac4, Hdac7, Hddc2, Hdgf, Hdgfl2, Hdhd2, Hdlbp, Heatr1, Heatr3, Heatr5a, Heatr6, Hebp1, Heca, Hectd1,
Hecw2, Hells, Helq, Helz, Hemk2, Hepacam2, Herc1, Herc2, Herc3, Herc4, Herpud1, Herpud2, Hes5, Hes6, Hexa, Hexd, Hexim2, Hey2, Hgs, Hibadh, Hif1a, Higd2a, Hikeshi, Hilpda, Hinfp,
Hint1, Hint2, Hint3, Hip1, Hipk1, Hipk2, Hivep2, Hivep3, Hjurp, Hk1, Hk2, Hlcs, Hlf, Hmbs, Hmces, Hmcn1, Hmg20a, Hmga1, Hmga2, Hmgb1, Hmgb2, Hmgb3, Hmgcr, Hmgn1, Hmgn2,
Hmgn3, Hmgxb4, Hmmr, Hmox1, Hnrnpa0, Hnrnpa1, Hnrnpa2b1, Hnrnpa3, Hnrnpab, Hnrnpc, Hnrnpd, Hnrnpdl, Hnrnpf, Hnrnph1, Hnrnph3, Hnrnpk, Hnrnpl, Hnrnpll, Hnrnpm, Hnrnpr, Hnrnpu, Hnrnpul2, Homer1, Homer3, Homez,
Hook2, Hook3, Hormad1, Hoxa5, Hoxa7, Hp1bp3, Hpca, Hpcal1, Hpf1, Hps3, Hps4, Hps5, Hps6, Hras, Hrh1, Hs1bp3, Hs2st1, Hs6st1, Hscb, Hsd17b11, Hsd17b4, Hsd17b8, Hsf1, Hsf2bp, Hsp90aa1,
Hsp90ab1, Hsp90b1, Hspa14, Hspa4, Hspa4l, Hspa5, Hspa8, Hspa9, Hspb9, Hspbap1, Hspbp1, Hspd1, Hspe1, Hspg2, Hsph1, Htatsf1, Htr3a, Htra1, Htra2, Hyal2, Hyi, Hyls1, Hyou1, Iah1, Iars1,
Iba57, Ibtk, Ica1, Icam1, Icam5, Ice2, Id2, Idh1, Idh2, Idh3a, Idh3b, Idi1, Ier5l, Iffo2, Ifnar1, Ifnar2, Ifngr2, Ifrd1, Ifrd2, Ift122, Ift140, Ift20, Ift25, Ift38, Ift52,
Ift80, Ift88, Igdcc4, Igf1r, Igf2bp2, Igf2bp3, Igfals, Igfbp2, Igfbp3, Igfbp4, Igfbp6, Ighmbp2, Igsf11, Igsf3, Igsf9, Ikbkb, Ikzf5, Il1rap, Il3ra, Il4i1, Il4ra, Il6ra, Ildr2, Ilf2, Ilf3,
Ilk, Ilkap, Immp2l, Immt, Imp4, Impa2, Impdh1, Impdh2, Inafm2, Incenp, Ing1, Ing2, Ing3, Ing5, Inha, Inhbe, Inka2, Ino80, Inpp5e, Inpp5f, Inpp5k, Insig1, Insig2, Insr, Ints11,
Ints12, Ints13, Ints14, Ints2, Ints3, Ints5, Ints7, Invs, Ipmk, Ipo13, Ipo4, Ipo5, Ipo7, Ipo9, Ipp, Ippk, Iqce, Iqcg, Iqch, Iqck, Iqgap1, Iqgap2, Iqgap3, Iqsec1, Irak1,
Irak2, Irak4, Irf1, Irf2, Irf2bp2, Irf2bpl, Irf9, Irs1, Irs2, Isca1, Iscu, Isg20l2, Ism1, Ism2, Isoc1, Ist1, Isy1, Isyna1, Itfg2, Itga8, Itga9, Itgav, Itgb1, Itgb1bp1, Itgb3,
Itgb3bp, Itm2b, Itpk1, Itpka, Itpr2, Itpr3, Itprid2, Itsn1, Itsn2, Ivns1abp, Izumo4, Jade1, Jade2, Jade3, Jag1, Jagn1, Jak2, Jakmip1, Jam3, Jarid2, Jcad, Jdp2, Jkamp, Jmjd1c, Jmjd4,
Jmjd6, Jmjd7, Jmy, Josd1, Josd2, Jph1, Jpt2, Jtb, Jun, Junb, Kalrn, Kank2, Kank4, Kansl1, Kansl2, Kansl3, Kat14, Kat2a, Kat2b, Kat6a, Kat6b, Kat7, Katnbl1, Katnip, Kbtbd11,
Kbtbd12, Kbtbd2, Kbtbd3, Kbtbd4, Kbtbd7, Kbtbd8, Kcmf1, Kcna2, Kcnab2, Kcnb1, Kcnc1, Kcnd3, Kcnh1, Kcnh6, Kcnj4, Kcnk5, Kcnmb4, Kcnq3, Kcnq5, Kctd12, Kctd13, Kctd15, Kctd17, Kctd18, Kctd5,
Kctd6, Kctd7, Kctd9, Kdelr2, Kdelr3, Kdg4, Kdm1a, Kdm2b, Kdm3a, Kdm3b, Kdm4b, Kdm4c, Kdm4d, Kdm5a, Kdm5b, Kdm7a, Kdsr, Keap1, Khdc4, Khdrbs1, Khdrbs3, Kiaa0100, Kiaa0895, Kidins220, Kif18b,
Kif1b, Kif20a, Kif20b, Kif21a, Kif21b, Kif24, Kif26a, Kif2a, Kif2c, Kif3c, Kif5b, Kifc1, Kifc3, Kifc5b, Kin, Kit, Kitl, Kiz, Klc2, Klf10, Klf11, Klf13, Klf16, Klf2, Klf3,
Klf4, Klf5, Klf7, Klf9, Klhdc1, Klhdc10, Klhdc4, Klhl10, Klhl12, Klhl15, Klhl17, Klhl20, Klhl22, Klhl24, Klhl35, Klhl7, Kmt2a, Kmt2e, Kmt5a, Kmt5b, Knl1, Knop1, Kntc1, Kpna1, Kpna2,
Kpna3, Kpna4, Kpnb1, Krcc1, Kremen1, Kri1, Krit1, Krr1, Krtap28-13, Krtcap2, Krtcap3, Ksr1, Kti12, Ktn1, Kxd1, Kyat1, L1td1, L2hgdh, L3hypdh, L3mbtl3, Lacc1, Lactb2, Lama1, Lamc1, Lamp1,
Lamtor1, Lamtor2, Lancl1, Lap3, Laptm4a, Laptm4b, Large1, Larp1, Larp1b, Larp4, Larp7, Lars2, Las1l, Lasp1, Lats1, Lats2, Lbh, Lbr, Lcmt2, Lcorl, Ldha, Ldhb, Ldlrad3, Lef1, Lefty2,
Lemd1, Lemd2, Lemd3, Leng8, Leprot, Leprotl1, Letmd1, Lfng, Lgalsl, Lgr4, Lgr5, Lhfpl4, Lhfpl6, Lhx3, Lhx4, Lias, Lif, Lifr, Lig1, Lig3, Lig4, Limch1, Limd2, Limk2, Lin28a,
Lin52, Lingo1, Lingo3, Lins1, Lipe, Liph, Lipt2, Litaf, Lix1l, Llgl1, Llph, Lmbr1l, Lmbrd1, Lmf2, Lmln, Lmna, Lmnb1, Lmnb2, Lmo4, Lmo7, Lnpep, Lnpk, Lnx2, Lonp1, Lonp2,
Lonrf2, Lpar1, Lpcat4, Lpin1, Lpin2, Lrba, Lrch1, Lrch3, Lrch4, Lrig3, Lrp2, Lrp3, Lrp6, Lrpprc, Lrrc1, Lrrc14, Lrrc20, Lrrc24, Lrrc27, Lrrc4, Lrrc40, Lrrc41, Lrrc42, Lrrc47, Lrrc4c,
Lrrc51, Lrrc56, Lrrc57, Lrrc58, Lrrc59, Lrrc7, Lrrc73, Lrrc75a, Lrrc8a, Lrrc8b, Lrrc8c, Lrrc8d, Lrrfip1, Lrrfip2, Lrriq4, Lrrk2, Lrrn1, Lrrn2, Lrrtm1, Lrsam1, Lsamp, Lsg1, Lsm1, Lsm10, Lsm11,
Lsm14a, Lsm14b, Lsm2, Lsm3, Lsm4, Lsm7, Lsm8, Lss, Lta4h, Ltbp4, Ltbr, Ltv1, Luc7l, Luc7l2, Luc7l3, Ly6e, Lyar, Lypd6, Lypla1, Lyplal1, Lyrm2, Lyrm7, Lyrm9, Lyset, Lzic,
Lzts2, Macf1, Macir, Maco1, Macrod1, Macrod2, Macroh2a1, Mad1l1, Mad2l1, Mad2l2, Madd, Maea, Maf1, Mafa, Mafb, Maff, Magi1, Magi2, Magi3, Maip1, Mak16, Malsu1, Maml3, Mamstr, Man1a2,
Man1b1, Man1c1, Man2a2, Man2b2, Man2c1, Maneal, Manf, Map1lc3b, Map1s, Map2k2, Map2k4, Map2k5, Map2k6, Map2k7, Map3k1, Map3k10, Map3k12, Map3k2, Map3k20, Map3k3, Map3k4, Map3k5, Map3k7, Map4, Map4k3,
Map4k4, Map4k5, Map7, Map7d1, Mapda, Mapk14, Mapk1ip1l, Mapk6, Mapk7, Mapk8, Mapk8ip3, Mapk9, Mapkapk3, Mapkapk5, Mapkbp1, Mapre1, Mapre2, Mapt, Marchf10, Marchf4, Marchf6, Marchf7, Marchf8, Marf1, Mark3,
Mars1, Mars2, Maskbp3, Mast1, Mastl, Mat2a, Mat2b, Matcap1, Matr3, Mau2, Max, Mb21d2, Mbd2, Mbd3, Mbd4, Mbd5, Mbd6, Mblac1, Mblac2, Mbnl1, Mboat2, Mbtd1, Mbtps1, Mcee, Mcf2l,
Mcfd2, Mcm2, Mcm3, Mcm3ap, Mcm6, Mcm7, Mcm8, Mcmbp, Mcoln1, Mcph1, Mcrip1, Mcts2, Mdc1, Mdfi, Mdfic, Mdga2, Mdh1b, Mdk, Mdm2, Mdn1, Me2, Meaf6, Mecr, Med1, Med11,
Med13, Med13l, Med14, Med15, Med16, Med17, Med21, Med22, Med25, Med28, Med30, Med31, Mef2a, Mef2b, Mef2d, Megf10, Megf8, Megf9, Mei4, Meis3, Memo1, Mepce, Mesd, Metap1, Metap1d,
Metap2, Metrnl, Mettl1, Mettl13, Mettl16, Mettl21a, Mettl22, Mettl23, Mettl25, Mettl25b, Mettl26, Mettl4, Mettl5, Mettl6, Mettl8, Mettl9, Mex3a, Mex3b, Mex3c, Mex3d, Mfap3, Mfge8, Mfhas1, Mfn1, Mfng,
Mfsd1, Mfsd11, Mfsd2b, Mfsd8, Mgat1, Mgat2, Mgat3, Mgat4b, Mgat5b, Mgll, Mgme1, Mgmt, Mia2, Mia3, Mib1, Micos13, Micu2, Mid1ip1, Mideas, Midn, Mief1, Mien1, Mier2, Mif4gd, Miga2,
Mims1, Mims2, Mindy1, Mindy2, Mindy4, Minpp1, Mipep, Mipol1, Mis18a, Mis18bp1, Misp3, Mitd1, Mix23, Mkks, Mkln1, Mknk1, Mknk2, Mkrn1, Mkrn2, Mks1, Mlf1, Mlh1, Mlh3, Mllt1, Mllt10,
Mllt11, Mlst8, Mlxip, Mmaa, Mmab, Mmachc, Mmadhc, Mmd, Mmgt2, Mmp9, Mms19, Mms22l, Mn1, Mnd1, Mnt, Moap1, Mob1a, Mob1b, Mob2, Mob3a, Mob3b, Mob4, Mocs3, Mogs, Morc1,
Morc2a, Morf4l1, Morf4l2, Mov10, Mpc1, Mpc2, Mpdu1, Mpdz, Mphosph10, Mphosph8, Mpnd, Mpped2, Mpv17l, Mpv17l2, Mpzl1, Mre11a, Mreg, Mri1, Mrm1, Mrm2, Mrm3, Mroh6, Mrpl1, Mrpl12, Mrpl13,
Mrpl15, Mrpl17, Mrpl18, Mrpl2, Mrpl20, Mrpl21, Mrpl28, Mrpl30, Mrpl32, Mrpl33, Mrpl38, Mrpl39, Mrpl40, Mrpl41, Mrpl42, Mrpl43, Mrpl44, Mrpl45, Mrpl47, Mrpl48, Mrpl49, Mrpl51, Mrpl52, Mrpl54, Mrpl9,
Mrps10, Mrps12, Mrps14, Mrps15, Mrps16, Mrps17, Mrps18c, Mrps2, Mrps21, Mrps23, Mrps24, Mrps25, Mrps26, Mrps27, Mrps33, Mrps35, Mrps5, Mrps7, Mrps9, Mrrf, Mrto4, Msantd3, Msh2, Msh4, Msh6
